GO term: positive regulation of response to endoplasmic reticulum stress
Species: Macaca mulatta
Database: Gene Ontology annotations
Description: Any process that activates or increases the frequency, rate or extent of response to endoplasmic reticulum stress.
Identifier: GO:1905898
Synonyms: positive regulation of cellular response to endoplasmic reticulum stress; positive regulation of ER stress response; positive regulation of response to ER stress; up regulation of cellular response to endoplasmic reticulum stress; up regulation of ER stress response; up regulation of response to endoplasmic reticulum stress
Parent terms: is a positive regulation of cellular process; is a positive regulation of response to stimulus; is a regulation of response to endoplasmic reticulum stress
Regulates: positively regulates response to endoplasmic reticulum stress
Child terms with annotated genes: positive regulation of endoplasmic reticulum unfolded protein response (7); positive regulation of endoplasmic reticulum stress-induced intrinsic apoptotic signaling pathway (6); positive regulation of ERAD pathway (16)
Aspect: biological process
Evidence codes: IEA electronic annotation

Genes annotated directly (1):
- SHISA5 (shisa family member 5): involved in, IEA

Further genes annotated to more specific terms (27):
A0A5F8ALB9, AGR2, ATF6, ATXN3, BAG6, BCAP31, BOK, DDIT3, EDEM1, EDEM2, ERN1, HERPUD1, NCK1, NCK2, PIK3R1, RNF183, RNFT1, RNFT2, SGTA, SIK2, SIRT1, TMEM259, TMEM33, TMX1, UBQLN1,
UBQLN2, USP13
